# carbohydrate biosynthetic process

Organism: Mus musculus
Source: miEAA, miRPathDB GO Biological process mature

microRNAs (4):
mmu-miR-151-3p, mmu-miR-206-3p, mmu-miR-378b, mmu-miR-463-3p
